Gene list: TMEM70
Species: Homo sapiens
Database: Enrichr library BioPlex 2017
Set type: proteins that physically interact with the named protein or belong to its complex
Resource: http://bioplex.hms.harvard.edu/

Genes (19):
- RTN1 (reticulon 1)
- CPT2 (carnitine palmitoyltransferase 2)
- TOP3A (DNA topoisomerase III alpha)
- MAEA (macrophage erythroblast attacher, E3 ubiquitin ligase)
- FDXR (ferredoxin reductase)
- NARS2 (asparaginyl-tRNA synthetase 2, mitochondrial)
- ACTBL2 (actin beta like 2)
- ACSS1 (acyl-CoA synthetase short chain family member 1)
- DHRS4 (dehydrogenase/reductase 4)
- ZMYND19 (zinc finger MYND-type containing 19)
- CPS1 (carbamoyl-phosphate synthase 1)
- MCCC1 (methylcrotonyl-CoA carboxylase subunit 1)
- MTIF2 (mitochondrial translational initiation factor 2)
- IARS2 (isoleucyl-tRNA synthetase 2, mitochondrial)
- CHDH (choline dehydrogenase)
- MIPEP (mitochondrial intermediate peptidase)
- COQ6 (coenzyme Q6, monooxygenase)
- HSPD1 (heat shock protein family D (Hsp60) member 1)
- ACSF3 (acyl-CoA synthetase family member 3)
